Organism: Homo sapiens
Source: Harmonizome dataset GO Biological Process Annotations 2023
Set type: biological process
Association: gene-biological process associations from curated gene annotations
Measurement: association by literature curation

Genes (20):
- AQP1 (aquaporin 1 (Colton blood group))
- AQP10 (aquaporin 10)
- AQP11 (aquaporin 11)
- AQP2 (aquaporin 2)
- AQP3 (aquaporin 3 (Gill blood group))
- AQP4 (aquaporin 4)
- AQP5 (aquaporin 5)
- AQP6 (aquaporin 6)
- AQP7 (aquaporin 7)
- AQP7P3 (aquaporin 7 pseudogene 3)
- AQP8 (aquaporin 8)
- AQP9 (aquaporin 9)
- AVP (arginine vasopressin)
- CFTR (CF transmembrane conductance regulator)
- LOC100509620
- NHERF4 (NHERF family PDZ scaffold protein 4)
- PDPN (podoplanin)
- SLC5A1 (solute carrier family 5 member 1)
- TNPO1 (transportin 1)
- UPK3A (uroplakin 3A)

Gene list: water transport
The directed movement of water (H2O) into, out of or within a cell, or between cells, by means of some agent such as a transporter or pore. (Gene Ontology, GO_0006833)
Link: http://amigo.geneontology.org/amigo/term/GO_0006833
